# gastric cardia carcinoma

Organism: Homo sapiens
Source: DISEASES (Jensen lab), experiments channel; confidence from 1 to 5

Genes annotated directly: confidence 2, TIGA (5):
CARD6, PTGER4, PRKAA1, TTC33, RPL37

Identifier: DOID:6270
Synonyms: carcinoma of cardia of stomach
Parent terms: is a cardia cancer; is a stomach carcinoma
